Organism: Homo sapiens
Source: Enrichr library COMPARTMENTS Curated 2025
Set type: proteins located in a subcellular compartment
Resource: https://compartments.jensenlab.org/Search

Genes (82):
KIF18B, FHDC1, REEP1, FAM161A, ENKD1, IFT70A, CEP162, TPT1, EFHC1, GTSE1, TEKT1, CCSAP, RAB3D, NME7, CLASP1, BIRC5, TEKT4, PACRG, KIF18A, TMEM214, CFAP45, CIMAP1D, CYP2A6, REEP4, SAXO1,
MAPRE2, TEKT2, SNPH, MAP9, TOGARAM1, CLMP, NUMA1, CFAP52, ENKUR, TOGARAM2, MAP10, CFAP77, SPAG8, MAPRE3, CFAP53, FBXW11, BCAS3, SRPRB, CFAP126, TEKT3, FAM161B, CIMIP2B, REEP2, SAA2, ARFGEF2,
EFHB, CIMIP2C, DCXR, MNS1, CFAP144, PAFAH1B1, SERP1, EFHC2, CFAP161, DYNLT1, TUBA1A, SCTR, HID1, BCL10, SYBU, RIBC2, ARL3, TUBGCP2, CFAP20, SELENOS, MAPRE1, SAXO2, CLASP2, ARL6, IFT70B,
CFAP210, DYNC1H1, TUBB4B, REEP3, GRAMD2B, ARHGAP18, SPACA9

Gene set: CYTOPLASMIC MICROTUBULE
